# odr-7 (Nuclear hormone receptor family member odr-7)

Organism: Caenorhabditis elegans
Source: TransmiR v3, literature

Activated microRNAs (1):
- cel-mir-80: PMID 18794350
